L-kynurenine transmembrane transport
Gallus gallus, Gene Ontology annotations

The directed movement of L-kynurenine across a membrane.

Identifier: GO:0140924
Parent terms: is a L-alpha-amino acid transmembrane transport
Aspect: biological process
Evidence codes: IEA electronic annotation

Genes annotated directly (1):
- SLC7A11 (solute carrier family 7 member 11): involved in, IEA
